fumarase deficiency
Homo sapiens, Alliance of Genome Resources disease annotations

An amino acid metabolic disorder characterized by metabolic acidosis, elevated levels of fumaric acid in the urine, early-onset hypotonia, profound psychomotor retardation, and brain abnormalities that has material basis in homozygous or compound heterozygous mutation in FH on 1q43.

Identifier: DOID:0111261
Synonyms: FMRD; fumarate hydratase deficiency; fumaric aciduria
Parent terms: is a autosomal recessive disease; is a Muscle Hypotonia; is a Psychomotor Disorders; is a amino acid metabolic disorder
Evidence codes: IAGP association of genotype and phenotype

Associated genes (1):
- FH (fumarate hydratase): implicated, IAGP
